LINC01098
Homo sapiens, Enrichr library lncHUB lncRNA Co-Expression

Set type: genes whose expression correlates most with the named gene across public RNA-seq samples
Resource: https://amp.pharm.mssm.edu/lnchub/

Genes (100):
ABCF2, ACP5, AEBP1, ANXA5, ARPC1B, BFSP1, BSX, BTLA, C11orf24, C1GALT1C1L, C1QTNF3, C7orf25, CALU, CDH19, CHST11, CNBD1, CNPY4, CSAG1, CSAG2, CSAG3, CT55, DCAF8L2, DNAJC5B, EDN3, EFCAB9,
EMILIN1, EVC2, FAM133A, FAM78B, FARP2, FCGR2A, FCRLA, FKBP14, FKBP7, FKBP9, FOXD3, GAL3ST4, GNG2, HMCN1, IFI16, ITGB3, ITIH6, KLF14, LAMA4, LCTL, LGALS1, LOXL3, LOXL4, LRPAP1, MAGEA1,
MAGEA10, MAGEA11, MAGEA12, MAGEA2, MAGEA2B, MAGEA3, MAGEA6, MAGEB16, MAGEB2, MAGEB6, MAGEB6B, MAGEC1, MAGEC2, MIA, MIA-RAB4B, MMP13, MMP14, NXT2, OPN1SW, P3H1, PAGE5, PANX3, PCOLCE, PLOD1, PLOD3,
POLR1B, PRAME, RCN3, RLBP1, RP9, SCFD2, SERPINE2, SERPINH1, SLC20A1, SOX10, SPRY4, SRM, SRPX, STEAP1B, TAAR9, TEX13C, TGIF2LX, TGIF2LY, TMEM229B, TP53TG3D, TTL, WDR46, WDR64, YKT6, ZNF280A
